# microtubule

Organism: Sus scrofa
Source: Gene Ontology annotations
Aspect: cellular component
Evidence codes: IBA biological aspect of ancestor; IEA electronic annotation; ISS sequence or structural similarity

Any of the long, generally straight, hollow tubes of internal diameter 12-15 nm and external diameter 24 nm found in a wide variety of eukaryotic cells; each consists (usually) of 13 protofilaments of polymeric tubulin, staggered in such a manner that the tubulin monomers are arranged in a helical pattern on the microtubular surface, and with the alpha/beta axes of the tubulin subunits parallel to the long axis of the tubule; exist in equilibrium with pool of tubulin monomers and can be rapidly assembled or disassembled in response to physiological stimuli; concerned with force generation, e.g. in the spindle.

Genes annotated directly (11):
- ARHGEF2 (Rho/Rac guanine nucleotide exchange factor 2): located in, IEA; ISS
- DPP9 (dipeptidyl peptidase 9): part of, IEA
- FGD4 (FYVE, RhoGEF and PH domain containing 4): colocalizes with, IEA | is active in, IBA
- GAS2L1 (growth arrest specific 2 like 1): colocalizes with, ISS
- MID2 (midline 2): colocalizes with, IBA; IEA | located in, IEA
- SARM1 (sterile alpha and TIR motif containing 1): located in, ISS
- TPPP (tubulin polymerization promoting protein): colocalizes with, IBA; IEA
- TPPP2 (tubulin polymerization promoting protein family member 2): colocalizes with, IBA
- TPPP3 (tubulin polymerization promoting protein family member 3): colocalizes with, IBA
- TUBA1A (tubulin alpha 1a): located in, IEA | is active in, IBA
- TUBB (tubulin beta class I): located in, IEA | is active in, IBA

Genes annotated directly: is active in, IBA (38):
- A0A287AYW1
- CDK2AP2 (cyclin dependent kinase 2 associated protein 2)
- DCDC2 (doublecortin domain containing 2)
- DCDC2B (doublecortin domain containing 2B)
- DCDC2C (doublecortin domain containing 2C)
- DNM1 (dynamin 1)
- DNM3 (dynamin 3)
- F1S5Y6
- F1SBY7
- KIF12 (kinesin family member 12)
- KIF15 (kinesin family member 15)
- KIF16B (kinesin family member 16B)
- KIF17 (kinesin family member 17)
- KIF19 (kinesin family member 19)
- KIF1C (kinesin family member 1C)
- KIF20A (kinesin family member 20A)
- KIF20B (kinesin family member 20B)
- KIF21A (kinesin family member 21A)
- KIF22 (kinesin family member 22)
- KIF23 (kinesin family member 23)
- KIF24 (kinesin family member 24)
- KIF27 (kinesin family member 27)
- KIF2A (kinesin family member 2A)
- KIF2B (kinesin family member 2B)
- KIF2C (kinesin family member 2C)
- KIF3A (kinesin family member 3A)
- KIF3B (kinesin family member 3B)
- KIF3C (kinesin family member 3C)
- KIF5B (kinesin family member 5B)
- KIF5C (kinesin family member 5C)
- KIF7 (kinesin family member 7)
- KIFC1 (kinesin family member C1)
- KIFC2 (kinesin family member C2)
- LOC110259833 (kinesin-like protein KIF19)
- MTCL1 (microtubule crosslinking factor 1)
- MTCL3 (MTCL family member 3)
- MX1 (MX dynamin like GTPase 1)
- MX2 (MX dynamin like GTPase 2)

Genes annotated directly: located in, IEA (56):
- ASPM (assembly factor for spindle microtubules)
- ATAT1 (alpha tubulin acetyltransferase 1)
- BEX4 (brain expressed X-linked 4)
- CAMSAP1 (calmodulin regulated spectrin associated protein 1)
- CAMSAP2 (calmodulin regulated spectrin associated protein family member 2)
- CAMSAP3 (calmodulin regulated spectrin associated protein family member 3)
- CAPN6 (calpain 6)
- CCT3 (chaperonin containing TCP1 subunit 3)
- CCT4 (chaperonin containing TCP1 subunit 4)
- CCT7 (chaperonin containing TCP1 subunit 7)
- CCT8 (chaperonin containing TCP1 subunit 8)
- CDK5RAP2 (CDK5 regulatory subunit associated protein 2)
- CFAP100 (cilia and flagella associated protein 100)
- CSPP1 (centrosome and spindle pole associated protein 1)
- DCTN1 (dynactin subunit 1)
- DYNC1H1 (dynein cytoplasmic 1 heavy chain 1)
- DYNC2H1 (dynein cytoplasmic 2 heavy chain 1)
- DYNLRB1 (dynein light chain roadblock-type 1)
- DYNLRB2 (dynein light chain roadblock-type 2)
- EML1 (EMAP like 1)
- EML4 (EMAP like 4)
- FHDC1 (FH2 domain containing 1)
- HDAC6 (histone deacetylase 6)
- IGBP1 (immunoglobulin binding protein 1)
- IQGAP1 (IQ motif containing GTPase activating protein 1)
- KATNAL1 (katanin catalytic subunit A1 like 1)
- KATNAL2 (katanin catalytic subunit A1 like 2)
- KIF11 (kinesin family member 11)
- KIF14 (kinesin family member 14)
- KLC1 (kinesin light chain 1)
- KLC3 (kinesin light chain 3)
- KLC4 (kinesin light chain 4)
- LRPPRC (leucine rich pentatricopeptide repeat containing)
- MAP2 (microtubule associated protein 2)
- MAP2K2 (mitogen-activated protein kinase kinase 2)
- MAP3K11 (mitogen-activated protein kinase kinase kinase 11)
- MAP4 (microtubule associated protein 4)
- MAP7D2 (MAP7 domain containing 2)
- MAPT (microtubule associated protein tau)
- MID1 (midline 1)
- MTA1 (metastasis associated 1)
- NDRG1 (N-myc downstream regulated 1)
- NUSAP1 (nucleolar and spindle associated protein 1)
- POLB (DNA polymerase beta)
- SEPTIN9 (septin 9)
- SHTN1 (shootin 1)
- SIRT2 (sirtuin 2)
- SPAST (spastin)
- TCP1 (t-complex 1)
- TCP11L1 (t-complex 11 like 1)
- TPX2 (TPX2 microtubule nucleation factor)
- TUBB2B (tubulin, beta 2B class IIb)
- TUBB4A (tubulin beta 4A class IVa)
- TUBB4B (tubulin beta 4B class IVb)
- TUBG2 (tubulin gamma 2)
- WDR47 (WD repeat domain 47)

Genes annotated directly: is active in, IEA (4):
TTLL1, MATCAP1, TPGS2, TPGS1

Genes annotated directly: is active in, IBA | located in, IEA (29):
- MAP1S (microtubule associated protein 1S)
- DRC4 (dynein regulatory complex subunit 4)
- MTCL2 (microtubule crosslinking factor 2)
- RADIL (Rap associating with DIL domain)
- TUBA8 (tubulin alpha 8)
- LOC100155138 (tubulin alpha-3 chain)
- TUBA1B (tubulin alpha 1b)
- KIF9 (kinesin family member 9)
- AKNA (AT-hook transcription factor)
- TUBE1 (tubulin epsilon 1)
- MAP6D1 (MAP6 domain containing 1)
- TUBB3 (tubulin beta 3 class III)
- CCDC66 (coiled-coil domain containing 66)
- MAP1A (microtubule associated protein 1A)
- CENPE (centromere protein E)
- FSD1 (fibronectin type III and SPRY domain containing 1)
- TUBB6 (tubulin beta 6 class V)
- MAP1B (microtubule associated protein 1B)
- LOC100158003 (tubulin alpha-1D chain)
- MAP6 (microtubule associated protein 6)
- TUBAL3 (tubulin alpha like 3)
- LOC100127131 (tubulin alpha-1C chain)
- TUBB1 (tubulin beta 1 class VI)
- TUBD1 (tubulin delta 1)
- TUBA4A (tubulin alpha 4a)
- MACF1 (microtubule actin crosslinking factor 1)
- P02554
- LOC100510930 (tubulin alpha-3 chain)
- DNM2 (dynamin 2)

Genes annotated directly: colocalizes with, IEA (4):
APC BAG2 MAPRE3 SYBU

Further genes annotated to more specific terms (134):
A0A287AFW9, ABRAXAS2, APC2, ARHGAP18, ARL3, AURKA, AURKB, BICD1, BIRC5, CCDC57, CCSAP, CDK1, CENPV, CEP162, CEP295, CEP57, CEP57L1, CFAP107, CFAP126, CFAP141, CFAP161, CFAP20, CFAP210, CFAP276, CFAP45,
CFAP52, CFAP53, CFAP77, CFAP90, CFAP95, CFAP96, CHMP1A, CHMP2A, CHMP2B, CHMP4A, CHMP5, CHMP6, CIMAP1D, CIMIP2A, CIMIP2B, CIMIP2C, CKAP5, CLASP1, CLIP1, CLIP2, CLIP3, CLIP4, CLMP, CSNK1D, CUL3,
CYLD, DCXR, EFHB, EFHC1, EFHC2, ENKD1, ENKUR, F1SMH1, FAM110A, FAM161A, FAM161B, GAS2L2, GRAMD2B, GTSE1, HAUS1, HAUS4, HAUS5, HAUS7, HAUS8, HID1, KIF18A, KIF18B, KLHL22, KNSTRN, LOC102165761,
MAP10, MAP9, MAPRE1, MAPRE2, MISP, MNS1, MTUS2, NCKAP5, NCKAP5L, NME7, NUMA1, PACRG, PAFAH1B1, PIERCE1, PIERCE2, PLK1, PSRC1, RAB11A, RAB3D, REEP1, REEP3, REEP4, RIBC1, RIBC2, RMDN2,
RMDN3, SAXO1, SCTR, SELENOS, SERP1, SKA1, SKA2, SKA3, SLAIN1, SLAIN2, SPACA9, SPAG5, SPAG8, SPMIP10, SPMIP11, SPMIP6, SPMIP8, SPMIP9, SRPRB, TBCB, TEKT1, TEKT2, TEKT3, TEKT4, TEKT5,
TEKTIP1, TEKTL1, TMEM214, TOGARAM2, TPT1, TTL, TUBGCP3, ZNF804A, ZW10

Identifier: GO:0005874
Synonyms: microtubuli; microtubulus
Parent terms: is a polymeric cytoskeletal fiber; part of microtubule cytoskeleton
Child terms with annotated genes: spindle microtubule (55); nuclear microtubule (1); cytoplasmic microtubule (90); dendritic microtubule (3); microtubule end (26)
